regulation of fatty acid metabolic process
Sus scrofa, Gene Ontology annotations

Any process that modulates the frequency, rate or extent of the chemical reactions and pathways involving fatty acids.

Identifier: GO:0019217
Synonyms: regulation of fatty acid metabolism
Parent terms: is a regulation of ketone metabolic process; is a regulation of lipid metabolic process; is a regulation of small molecule metabolic process
Regulates: regulates fatty acid metabolic process
Child terms with annotated genes: regulation of fatty acid biosynthetic process (31); negative regulation of fatty acid metabolic process (16); positive regulation of fatty acid metabolic process (25); regulation of fatty acid oxidation (14); regulation of acyl-CoA biosynthetic process (8)
Aspect: biological process
Evidence codes: IEA electronic annotation

Genes annotated directly (1):
- PPARA (peroxisome proliferator activated receptor alpha): involved in, IEA

Further genes annotated to more specific terms (49):
ABCD1, ABCD2, ACACB, ANGPTL4, APOA4, APOA5, APOC3, BCKDK, BRCA1, CD74, COP1, DCAF5, ELOVL5, ERLIN2, GIP, GPIHBP1, INS, IRS1, IRS2, KAT2B, KIF12, KLHL25, LONP2, LPGAT1, MID1IP1,
MLXIPL, MLYCD, NCOR1, NME1, PDK1, PDK2, PDK3, PDK4, PDPR, PGK1, PLA2G3, PLAA, PPARD, PPARG, PTGS2, SIRT2, SIRT4, SLC22A13, SLC45A3, SOX9, TWIST1, TYSND1, UBR4, WDTC1
